Transcription factor: HAND1 (heart and neural crest derivatives expressed 1)
Species: Homo sapiens
Database: ChEA3 tissue library, ovary
Content: genes co-expressed with the factor in samples of this tissue

Co-expressed genes (300):
RP11-20O24.4, OLA1P1, RP11-52B19.1, RPS3AP15, OR6K1P, RP11-73B8.2, TPM3P1, RP11-432M8.12, RP11-204K16.1, RPS17P5, BRD7P5, FUNDC2P2, RP1-313L4.4, RP11-57C19.6, RPL29P22, RPS4XP9, CHCHD3P1, LGALS12, IGKV2D-24, AC015849.14, OR7M1P, RP11-297K7.1, CTA-331F8.1, RP11-302B13.1, RP11-421N8.1,
MTATP6P2, AC009302.2, RP11-216N21.2, SUMO2P4, NDUFB4P12, GARIN6, AC012513.4, MEX3B, CTC-512J14.5, RP11-321E2.6, NPM1P31, CELF6, RPSAP61, RP11-483K5.2, FAM86LP, TIMM8AP1, MTX1LP, RP3-445O10.1, KRT8P19, NACAP8, AC005740.3, RP11-449H3.3, RP11-350E12.5, LINC02694, RPS24P13,
APOBEC3H, TTC24, RP11-113C12.4, CH507-42P11.1, CCNJP2, RPS26P6, AC017081.2, HNRNPA1P23, PTGES3P2, OR2L8, FTH1P21, NLRX1, RP13-15M17.1, TBC1D3H, MCM3AP, AC005041.11, AC079834.1, RPS3AP25, RP11-299L17.1, CH17-124M20.1, AKR1C7P, MAN2A2, TPMTP1, RP11-7D5.2, NDUFB4P3,
NPM1P9, PCDHA14, RPS26P8, TERF2, ZNF593, EIF4BP5, MTHFD1P1, NPM1P51, ROM1, TOP1MT, OMP, GPR25, GOLGA2P5, NPM1P12, ABC13-48559800H2.1, AC108479.2, RP13-726E6.2, RPL32P31, PARP4P2, SULT4A1, VIPAS39, ABRAXAS2, RASA4CP, SLC39A7, IKZF4,
TNFSF13B, RP11-33B1.1, CH17-184J24.1, RNF111, AC005740.4, CTD-2022H16.3, SP4, KRT8P35, CDC42EP3P1, DCTN2, CDC37L1, ODF2, C20orf202, MTRNR2L7, AC107983.4, DDX11L2, FTH1P7, AL021546.6, NDUFB4P2, NPM1P21, EIF1AXP1, CASR, CD101, RP11-804M7.1, FAM86FP,
CCER2, IMMP1L, RP11-170M17.2, RPS12P26, CFAP20DC, NELFE, HSPA8P1, TBC1D3, PRORP, RP11-849H4.2, CALM2P2, PTPRR, GDPD2, KIF7, RP11-757F18.3, RPS3P6, CTD-2666L21.2, RPH3AL, ALDH1B1, CLCNKA, HMGB3P1, EEF1B2P3, TBC1D3C, GOLGA5P1, FBXL21P,
WDR97, RPL17P50, SYP, RPGRIP1, DBT, RPL3P9, RP11-832N8.1, FBXL22, HSPA8P16, HSPA12B, DDX39A, AC138645.2, SPTLC1P1, PPIB, AQP11, CCDC102A, TMEM42, ADORA3, ATP5IF1, RBM34, RP5-867C24.1, XXYLT1, TTC9C, BMPR1AP2, RP11-624L12.1,
CTC-273B12.7, UTP14C, IDH3B, RPL4P5, PGAM1P5, AP5S1, CTC-429P9.4, RP11-83J16.1, ENPP7P10, UNC93B3, RP11-415I12.2, LY75-CD302, SLC12A9, KCNK12, MTMR9LP, FMR1, VXN, RP11-514O12.4, SYNM, GPX1P1, OR7E14P, OR2A20P, EEF1A1P2, SHLD2P2, RP11-445P17.6,
HLA-T, AC090498.1, RIC8A, POLR1B, RP11-193H5.2, RP11-51O6.1, OR2A9P, B9D2, MYO6, GGCX, CDK11A, ODAD3, GABRR2, SIRPA, KCTD2, OR2K2, SPATA18, CATSPERD, CHKA, LINGO4, NSUN6, CTD-2331H12.8, EEF1A1P1, LILRA6, SFXN5,
GOLGA8G, TMEM151B, RCN1P2, CTPS2, ZNF200, LLFOS-48D6.2, ANKRD42, COMTD1, GTF3C5, SCO2, CPNE7, RPS3AP47, PROS2P, LCN1, THUMPD3P1, TAS2R3, NUDT4B, NUDT4P2, SH3TC2, IGSF22, RP11-582E3.4, RP11-212P7.1, SKOR2, TAGLN3, RP11-555K2.1,
ANKRD39, PDCL, ZNF396, FAM50A, COQ8B, CYB5D1, ZMYND15, PLEKHG4B, IMPA2, GMPR, P3H1, DIS3L, GRAPL, EIF4A3, ZNF812P, SNAPC4, SLC30A2, EP400P1, RP11-141C7.2, RP11-267J23.4, TECPR1, ZNF227, AAK1, CREB3L2, ZNF653,
NCAPD3, NFYB, GPR27, PCDHGB1, FBXW10B, RP11-632C17__A.1, ADGRE5, ZNF740, RP11-89K11.1, AC010412.1, AC022405.1, CTA-351J1.1, AGAP9, NOL4, DPCD, C3orf22, TBC1D23, RP11-794P6.2, PHLDA2, TK2, RP1-317E23.6, ZNF175, HLCS, DLST, ZDHHC18
